Organism: Rattus norvegicus
Source: Gene Ontology annotations
Aspect: biological process
Evidence codes: IEA electronic annotation; ISO sequence orthology; ISS sequence or structural similarity

Genes annotated directly (2):
- Fap (fibroblast activation protein, alpha): involved in, IEA; ISO
- Itgb1 (integrin subunit beta 1): involved in, ISS; ISO

Further genes annotated to more specific terms (3):
Vsir, Cst3, Idua

GO term: regulation of collagen catabolic process
Any process that modulates the rate, frequency or extent of collagen catabolism. Collagen catabolism is the proteolytic chemical reactions and pathways resulting in the breakdown of collagen in the extracellular matrix.
Identifier: GO:0010710
Synonyms: regulation of collagen breakdown; regulation of collagen catabolism; regulation of collagen degradation
Parent terms: is a regulation of catabolic process; is a regulation of collagen metabolic process
Regulates: regulates collagen catabolic process
Child terms with annotated genes: negative regulation of collagen catabolic process (1); positive regulation of collagen catabolic process (2)
